cAMP metabolic process (GO:0046058)
Drosophila melanogaster, FlyEnrichr library GO Biological Process GeneRIF Predicted zscore

Set type: genes predicted for the term from their co-expression with genes already linked to it

Genes (116):
- 2mit (2mit)
- 5-HT1A (5-hydroxytryptamine (serotonin) receptor 1A)
- 5-HT2B (5-hydroxytryptamine (serotonin) receptor 2B)
- Ace (Acetylcholine esterase)
- Actbeta (Activin-beta)
- AGO1 (Argonaute-1)
- Alk (Anaplastic lymphoma kinase)
- aPKC (atypical protein kinase C)
- Aplip1 (APPL-interacting protein 1)
- Appl (beta amyloid protein precursor-like)
- Atg1 (Autophagy-related 1)
- bchs (blue cheese)
- brp (bruchpilot)
- bun (bunched)
- CadN (Cadherin-N)
- Cadps (Calcium-dependent secretion activator)
- CaMKII (Calcium/calmodulin-dependent protein kinase II)
- CASK (CASK)
- Cds (CDP-diacylglycerol synthase)
- chn (charlatan)
- cmpy (crimpy)
- Cow (Carrier of Wingless)
- cpo (couch potato)
- cpx (complexin)
- csw (corkscrew)
- Dab (Disabled)
- Dap160 (Dynamin associated protein 160)
- dlg1 (discs large 1)
- dnc (dunce)
- Dop1R1 (Dopamine 1-like receptor 1)
- Dscam2 (Down syndrome cell adhesion molecule 2)
- eIF4EHP (eukaryotic translation initiation factor 4E homologous protein)
- Eip75B (Ecdysone-induced protein 75B)
- elav (embryonic lethal abnormal vision)
- Eph (Eph receptor tyrosine kinase)
- ewg (erect wing)
- ey (eyeless)
- fred (friend of echinoid)
- futsch (futsch)
- fwe (flower)
- Galphao (G protein alpha subunit o)
- Gfrl (Glial cell line-derived neurotrophic family receptor-like)
- Hcs (Holocarboxylase synthetase)
- Hr3 (Hormone receptor 3)
- Hs3st-A (Heparan sulfate 3-O sulfotransferase-A)
- inaE (inactivation no afterpotential E)
- jeb (jelly belly)
- lap (like-AP180)
- Lar (Leukocyte-antigen-related-like)
- Lgr1 (Leucine-rich repeat-containing G protein-coupled receptor 1)
- Lrp4 (LDL receptor related protein 4)
- Lrrk (Leucine-rich repeat kinase)
- Mef2 (Myocyte enhancer factor 2)
- mei-P26 (meiotic P26)
- mGluR (metabotropic Glutamate Receptor)
- miple1 (midkine and pleiotrophin 1)
- Nep3 (Neprilysin 3)
- Nf1 (Neurofibromin 1)
- Nlg2 (Neuroligin 2)
- Nlg3 (Neuroligin 3)
- norpA (no receptor potential A)
- Nrx-1 (Neurexin 1)
- nSyb (neuronal Synaptobrevin)
- nwk (nervous wreck)
- Oamb (Octopamine receptor in mushroom bodies)
- Octalpha2R (alpha2-adrenergic-like octopamine receptor)
- pan (pangolin)
- par-1 (par-1)
- Pcf11 (Pcf11 cleavage and polyadenylation factor subunit)
- Pde6 (Phosphodiesterase 6)
- pHCl-1 (pH-sensitive chloride channel 1)
- Pka-C1 (Protein kinase, cAMP-dependent, catalytic subunit 1)
- Pkn (Protein kinase N)
- Plc21C (Phospholipase C at 21C)
- PlexB (Plexin B)
- pre-mod(mdg4)-AD (pre-mod(mdg4)-AD)
- pum (pumilio)
- Pur-alpha (Purine-rich binding protein-alpha)
- Rab3 (Rab3)
- Rbfox1 (RNA-binding Fox protein 1)
- Rbp (RIM-binding protein)
- rdgB (retinal degeneration B)
- rg (rugose)
- RhoGAPp190 (Rho GTPase activating protein p190)
- robo3 (roundabout 3)
- rut (rutabaga)
- Schip1 (Schwannomin interacting protein 1)
- sdt (stardust)
- Sema1a (Semaphorin 1a)
- Sema2b (Semaphorin 2b)
- Shal (Shaker cognate l)
- shi (shibire)
- side (sidestep)
- Sik2 (Salt-inducible kinase 2)
- Snap25 (Synaptosomal-associated protein 25kDa)
- sNPF (short neuropeptide F precursor)
- sns (sticks and stones)
- stmA (stambha A)
- Sxl (Sex lethal)
- Syn (Synapsin)
- Syt1 (Synaptotagmin 1)
- Syt4 (Synaptotagmin 4)
- tau (tau)
- Ten-a (Tenascin accessory)
- ths (thisbe)
- Tob (Transducer of ERBB2)
- tow (target of wingless)
- toy (twin of eyeless)
- Tusp (tusp)
- unc-104 (uncoordinated-104)
- unc-13 (unc-13)
- wdb (widerborst)
- wit (wishful thinking)
- wnd (wallenda)
- wrd (well-rounded)
- Zyx (Zyxin)
